# abnormal vagina weight

Organism: Mus musculus
Source: Mouse Genome Informatics, Mammalian Phenotype annotations of single-gene genotypes

anomaly in the weight of the female reproductive canal located between the uterus and the vulva

Genes whose perturbation gives this phenotype (2):
- Tnf (tumor necrosis factor): Tnf<tm1Sek>/Tnf<tm1Sek> PMID:10453074
- Fas (Fas cell surface death receptor): Fas<lpr>/Fas<lpr> PMID:10453074

Further genes annotated to more specific terms (1):
- Fshr (follicle stimulating hormone receptor)

Identifier: MP:0008978
Synonyms: abnormal vaginal weight
Parent terms: is a abnormal vagina size
Child terms with annotated genes: decreased vagina weight (1)
